GO term: negative regulation of mesenchymal cell apoptotic process
Species: Homo sapiens
Database: Gene Ontology annotations
Description: Any process that stops, prevents or reduces the frequency, rate or extent of mesenchymal cell apoptotic process.
Identifier: GO:2001054
Parent terms: is a negative regulation of apoptotic process; is a regulation of mesenchymal cell apoptotic process
Regulates: negatively regulates mesenchymal cell apoptotic process
Aspect: biological process
Evidence codes: ISS sequence or structural similarity

Genes annotated directly (2):
- TBX1 (T-box transcription factor 1): involved in, ISS
- POU3F4 (POU class 3 homeobox 4): involved in, ISS
